Organism: Drosophila melanogaster
Source: TransmiR v3, ChIP-seq

Level 1: binding at a predicted promoter (1):
dme-mir-10404

Transcription factor: disco (disconnected)
